Organism: Macaca mulatta
Source: Gene Ontology annotations
Aspect: biological process
Evidence codes: IBA biological aspect of ancestor; IEA electronic annotation; ISS sequence or structural similarity

Genes annotated directly (3):
- APOA1 (apolipoprotein A1): involved in, IEA; ISS
- APOA2 (apolipoprotein A2): involved in, IEA; ISS
- TRIM44 (tripartite motif containing 44): involved in, IEA; IBA

Genes annotated directly: involved in, IEA (129):
- A1CF (APOBEC1 complementation factor)
- AAK1 (AP2 associated kinase 1)
- AFM (afamin)
- AKT2 (AKT serine/threonine kinase 2)
- ATM (ATM serine/threonine kinase)
- ATP1B1 (ATPase Na+/K+ transporting subunit beta 1)
- ATP1B2 (ATPase Na+/K+ transporting subunit beta 2)
- ATP1B3 (ATPase Na+/K+ transporting subunit beta 3)
- BAG6 (BAG cochaperone 6)
- CALR (calreticulin)
- CAMLG (calcium modulating ligand)
- CBL (Cbl proto-oncogene)
- CBLB (Cbl proto-oncogene B)
- CBX4 (chromobox 4)
- CCNH (cyclin H)
- CCT2 (chaperonin containing TCP1 subunit 2)
- CCT3 (chaperonin containing TCP1 subunit 3)
- CCT4 (chaperonin containing TCP1 subunit 4)
- CCT5 (chaperonin containing TCP1 subunit 5)
- CCT6A (chaperonin containing TCP1 subunit 6A)
- CCT7 (chaperonin containing TCP1 subunit 7)
- CCT8 (chaperonin containing TCP1 subunit 8)
- CDK7 (cyclin dependent kinase 7)
- CEP63 (centrosomal protein 63)
- CFP (complement factor properdin)
- CHEK2 (checkpoint kinase 2)
- CLU (clusterin)
- COG3 (component of oligomeric golgi complex 3)
- COG7 (component of oligomeric golgi complex 7)
- CREB1 (cAMP responsive element binding protein 1)
- CRTAP (cartilage associated protein)
- CRYAA (crystallin alpha A)
- CRYAB (crystallin alpha B)
- CTNND1 (catenin delta 1)
- DSG1 (desmoglein 1)
- DSP (desmoplakin)
- DVL1 (dishevelled segment polarity protein 1)
- DVL3 (dishevelled segment polarity protein 3)
- EFNA1 (ephrin A1)
- EGLN3 (egl-9 family hypoxia inducible factor 3)
- EP300 (E1A binding protein p300)
- EPHA4 (EPH receptor A4)
- FLNA (filamin A)
- FYRD1 (FYRN and FYRC domains INO80 complex interactor 1)
- GNAQ (G protein subunit alpha q)
- GRN (granulin precursor)
- GTPBP4 (GTP binding protein 4)
- H1-5 (H1.5 linker histone, cluster member)
- HCFC1 (host cell factor C1)
- HIP1 (huntingtin interacting protein 1)
- HIP1R (huntingtin interacting protein 1 related)
- HPS4 (HPS4 biogenesis of lysosomal organelles complex 3 subunit 2)
- HSPB1 (heat shock protein family B (small) member 1)
- IGF1 (insulin like growth factor 1)
- LAMP2 (lysosomal associated membrane protein 2)
- LOC720054 (heat shock 70 kDa protein 1A)
- MARCHF7 (membrane associated ring-CH-type finger 7)
- MCM8 (minichromosome maintenance 8 homologous recombination repair factor)
- MDM4 (MDM4 regulator of p53)
- MFSD1 (major facilitator superfamily domain containing 1)
- MSX1 (msh homeobox 1)
- MT3 (metallothionein 3)
- MTMR9 (myotubularin related protein 9)
- NAA30 (N-alpha-acetyltransferase 30, NatC catalytic subunit)
- NCLN (nicalin)
- NLK (nemo like kinase)
- NOP53 (NOP53 ribosome biogenesis factor)
- P3H1 (prolyl 3-hydroxylase 1)
- PAK4 (p21 (RAC1) activated kinase 4)
- PAQR4 (progestin and adipoQ receptor family member 4)
- PARK7 (Parkinsonism associated deglycase)
- PDCD10 (programmed cell death 10)
- PER3 (period circadian regulator 3)
- PEX6 (peroxisomal biogenesis factor 6)
- PFN1 (profilin 1)
- PHB1 (prohibitin 1)
- PHB2 (prohibitin 2)
- PIK3R1 (phosphoinositide-3-kinase regulatory subunit 1)
- PIM2 (Pim-2 proto-oncogene, serine/threonine kinase)
- PIN1 (peptidylprolyl cis/trans isomerase, NIMA-interacting 1)
- PINK1 (PTEN induced kinase 1)
- PLPP3 (phospholipid phosphatase 3)
- PPIB (peptidylprolyl isomerase B)
- PPP1CA (protein phosphatase 1 catalytic subunit alpha)
- PPP1R10 (protein phosphatase 1 regulatory subunit 10)
- PRKN (parkin RBR E3 ubiquitin protein ligase)
- PYHIN1 (pyrin and HIN domain family member 1)
- PYURF (PIGY upstream open reading frame)
- RAB21 (RAB21, member RAS oncogene family)
- RABL3 (RAB, member of RAS oncogene family like 3)
- RASSF2 (Ras association domain family member 2)
- RPP21 (ribonuclease P subunit p21)
- RTN4 (reticulon 4)
- SAXO1 (stabilizer of axonemal microtubules 1)
- SEC16A (SEC16 homolog A, endoplasmic reticulum export factor)
- SMAD7 (SMAD family member 7)
- SOX17 (SRY-box transcription factor 17)
- SOX4 (SRY-box transcription factor 4)
- SPPL2C (signal peptide peptidase like 2C)
- STK4 (serine/threonine kinase 4)
- STXBP4 (syntaxin binding protein 4)
- SYVN1 (synoviolin 1)
- TAF1 (TATA-box binding protein associated factor 1)
- TAF9B (TATA-box binding protein associated factor 9b)
- TCP1 (t-complex 1)
- TELO2 (telomere maintenance 2)
- TESC (tescalcin)
- TMC6 (transmembrane channel like 6)
- TMC8 (transmembrane channel like 8)
- TMEM88 (transmembrane protein 88)
- TNIP2 (TNFAIP3 interacting protein 2)
- TRIM37 (tripartite motif containing 37)
- TSC1 (TSC complex subunit 1)
- TSPAN1 (tetraspanin 1)
- TUBA4A (tubulin alpha 4a)
- UBE2B (ubiquitin conjugating enzyme E2 B)
- UFL1 (UFM1 specific ligase 1)
- USP13 (ubiquitin specific peptidase 13)
- USP19 (ubiquitin specific peptidase 19)
- USP2 (ubiquitin specific peptidase 2)
- USP27X (ubiquitin specific peptidase 27 X-linked)
- USP33 (ubiquitin specific peptidase 33)
- USP36 (ubiquitin specific peptidase 36)
- USP7 (ubiquitin specific peptidase 7)
- USP9X (ubiquitin specific peptidase 9 X-linked)
- WDR81 (WD repeat domain 81)
- WFS1 (wolframin ER transmembrane glycoprotein)
- WNT10B (Wnt family member 10B)
- ZNF207 (zinc finger protein 207)

Genes annotated directly: involved in, IBA (7):
BAG1, BAG4, CDC37L1, GPS1, HSP90AB1, OTUD3, TRIM39

Genes annotated directly: involved in, IBA; IEA (9):
- HYPK (huntingtin interacting protein K)
- MUL1 (mitochondrial E3 ubiquitin protein ligase 1)
- BAG5 (BAG cochaperone 5)
- CDC37 (cell division cycle 37, HSP90 cochaperone)
- HSP90AA1 (heat shock protein 90 alpha family class A member 1)
- A0A5F7ZUX8
- BAG3 (BAG cochaperone 3)
- AHSP (alpha hemoglobin stabilizing protein)
- CSN3 (casein kappa)

GO term: protein stabilization
Any process involved in maintaining the structure and integrity of a protein and preventing it from degradation or aggregation.
Identifier: GO:0050821
Synonyms: positive regulation of protein stability; protein stabilisation
Parent terms: is a regulation of protein stability
